Disease: Jerky head movements
Species: Homo sapiens
Database: DisGeNET, all sources
UMLS: C1855568
Class: Finding

Score 0.1 to 0.3 (10):
- DLAT (dihydrolipoamide S-acetyltransferase)
- GABRA1 (gamma-aminobutyric acid type A receptor subunit alpha1)
- GABRB3 (gamma-aminobutyric acid type A receptor subunit beta3)
- GABRG2 (gamma-aminobutyric acid type A receptor subunit gamma2)
- MAPT (microtubule associated protein tau)
- PRNP (prion protein (Kanno blood group))
- SLC2A1 (solute carrier family 2 member 1)
- VAMP1 (vesicle associated membrane protein 1)
- JRK (Jrk helix-turn-helix protein)
- CACNA1H (calcium voltage-gated channel subunit alpha1 H)
